Organism: Homo sapiens
Source: SMPDB, Enrichment Map gene sets

Genes (2):
- ACACA (acetyl-CoA carboxylase alpha)
- FASN (fatty acid synthase)

Pathway: Fatty Acid Biosynthesis
Identifier: SMP0000456
